Organism: Homo sapiens
Source: Harmonizome dataset GAD Gene-Disease Associations
Set type: disease
Association: gene-disease associations curated from genetic association studies
Measurement: genetic association by data aggregation from genome-wide association and other genetic association studies

Genes (7):
- F5 (coagulation factor V)
- IFNG (interferon gamma)
- IL10 (interleukin 10)
- IL18 (interleukin 18)
- IL6 (interleukin 6)
- TLR4 (toll like receptor 4)
- TNF (tumor necrosis factor)

Gene set: endotoxemia
